Organism: Arabidopsis thaliana
Source: Gene Ontology annotations (part 1 of 2)
Aspect: cellular component
Further genes annotated only to more specific terms: 357
Evidence codes: EXP inferred from experiment; HDA high-throughput direct assay; IBA biological aspect of ancestor; IDA direct assay; IEA electronic annotation; IMP mutant phenotype; IPI physical interaction; ISS sequence or structural similarity; NAS non-traceable author statement; RCA reviewed computational analysis; TAS traceable author statement

Genes annotated directly (835):
- 3BETAHSD/D2: located in, IDA PMID:29396477
- AAH: located in, IDA PMID:18065556; IEA
- AATP1: located in, HDA PMID:22923678
- ABCA10: is active in, IDA PMID:35166840
- ABCA9: located in, IDA PMID:23269834
- ABCB1: located in, HDA PMID:28887381
- ABCC2: located in, HDA PMID:28887381
- ABCG12: located in, IDA PMID:20870961; IEA
- ACA1: located in, HDA PMID:16618929; HDA PMID:22923678; EXP PMID:16284624; EXP PMID:21695217; 1 more
- ACA2: located in, HDA PMID:16618929; HDA PMID:22923678
- ACBP1: is active in, IBA | located in, IDA PMID:28500265; IDA PMID:29288621
- ACBP2: is active in, IBA | located in, IDA PMID:12650615
- ACO2: located in, IDA PMID:22430844
- ACOS5: located in, IDA PMID:23632852; IEA
- ACT1: located in, HDA PMID:28887381
- ACX5: located in, HDA PMID:28887381
- ADS2: located in, HDA PMID:22923678
- AGB1: located in, IDA PMID:17360436
- AGD7 (ARF-GAP domain 7): located in, HDA PMID:28887381
- AGO2: located in, IDA PMID:40000658; IEA
- AKR4C8: located in, HDA PMID:28887381
- ALA3: located in, IDA PMID:32193204
- ALDH22A1: located in, HDA PMID:16618929; HDA PMID:22923678
- ALDH3F1: located in, HDA PMID:16618929; HDA PMID:22923678
- ALDH3H1: located in, HDA PMID:16618929; HDA PMID:22923678
- ALG10: is active in, IBA | located in, IDA PMID:21707802
- ALG3: is active in, IBA | located in, IDA PMID:18567790
- ALN: located in, IDA PMID:18065556
- AMP1: is active in, IDA PMID:23622241 | located in, IEA
- ANK1: located in, IDA PMID:19200152
- AQI: located in, HDA PMID:22923678
- ARA6: located in, EXP PMID:11532937; IEA
- ARA7 (Ras-related small GTP-binding family protein): located in, HDA PMID:22923678
- ARGOS: located in, IDA PMID:21457262; IEA
- ARL: located in, IDA PMID:21457262; IEA
- ARV1: is active in, IBA | located in, IDA PMID:16725371; IEA
- ARV2: is active in, IBA | located in, IDA PMID:16725371; IEA
- ASHH3: located in, IDA PMID:21062871
- ASPG1: located in, IDA PMID:22268147; IEA
- AT1G01230: located in, IDA PMID:27506241; IDA PMID:27923879
- AT1G01390 (UDP-Glycosyltransferase superfamily protein): located in, IDA PMID:24905498
- AT1G01570: located in, IDA PMID:24905498
- AT1G04150: colocalizes with, IDA PMID:29259105
- AT1G04480: located in, HDA PMID:28887381
- AT1G05291: colocalizes with, ISS
- AT1G05575: located in, IDA PMID:21443605
- AT1G05670 (Pentatricopeptide repeat (PPR-like) superfamily protein): located in, IDA PMID:24905498
- AT1G06360: located in, IDA PMID:33890667
- AT1G06515 (transmembrane protein, putative (DUF3317)): is active in, IBA | located in, IDA PMID:24214397
- AT1G07380: located in, IDA PMID:26150824; IEA
- AT1G08400: located in, IDA PMID:23025793
- AT1G08750: located in, HDA PMID:22923678
- AT1G09157: located in, IDA PMID:20712629
- AT1G09310: located in, IDA PMID:34496091
- AT1G09870: located in, HDA PMID:22923678
- AT1G11090: located in, IDA PMID:26932457
- AT1G11500: colocalizes with, ISS
- AT1G11905: located in, HDA PMID:22923678; IEA
- AT1G14010: is active in, IBA | located in, HDA PMID:16618929; HDA PMID:22923678
- AT1G16560: located in, IDA PMID:35222477
- AT1G16570: is active in, IBA | located in, IDA PMID:25919390
- AT1G16850: located in, HDA PMID:22923678
- AT1G17500: located in, IDA PMID:32051180
- AT1G17860: colocalizes with, IDA PMID:30042779 | located in, IDA PMID:30042779; IEA
- AT1G18470: located in, IDA PMID:32757028
- AT1G18540: located in, HDA PMID:16618929; HDA PMID:22923678
- AT1G18700: located in, HDA PMID:16618929; HDA PMID:22923678
- AT1G18720 (ER membrane protein, putative (DUF962)): is active in, IBA | located in, IDA PMID:33568285; IDA PMID:37619867
- AT1G19370: located in, HDA PMID:16618929; HDA PMID:22923678
- AT1G21520: located in, IMP PMID:18614705
- AT1G22200: is active in, IBA | located in, HDA PMID:16618929; HDA PMID:22923678
- AT1G22510: located in, HDA PMID:22923678
- AT1G22610: is active in, IBA | located in, IDA PMID:39464151
- AT1G22882: located in, IDA PMID:25217773
- AT1G22885: located in, RCA PMID:30715439
- AT1G22890: located in, RCA PMID:30715439
- AT1G25520: located in, IDA PMID:32069796
- AT1G26380: located in, IDA PMID:21443605; IEA
- AT1G27520: located in, IDA PMID:24737672; IEA
- AT1G29660: located in, IDA PMID:34621289
- AT1G29760: located in, IDA PMID:26362606; IDA PMID:29203558
- AT1G31440: located in, EXP PMID:11701884; IEA
- AT1G33490: located in, HDA PMID:22923678
- AT1G33880: located in, IDA PMID:33221412
- AT1G33890: located in, IDA PMID:33221412
- AT1G33900: located in, IDA PMID:33221412
- AT1G33910: located in, IDA PMID:33221412
- AT1G33930: located in, IDA PMID:33221412
- AT1G34350: located in, HDA PMID:22923678
- AT1G36050: located in, HDA PMID:22923678
- AT1G43910: located in, HDA PMID:22923678
- AT1G44180: located in, HDA PMID:22923678
- AT1G44820: located in, HDA PMID:22923678
- AT1G47920: located in, IDA PMID:16990376
- AT1G48440: located in, HDA PMID:22923678; IEA
- AT1G49310: located in, IDA PMID:40219186
- AT1G51570: is active in, IBA | located in, HDA PMID:16618929; HDA PMID:22923678
- AT1G52070: located in, IDA PMID:37789617
- AT1G52600: located in, HDA PMID:16618929; HDA PMID:22923678
- AT1G56423 (uncharacterized protein): located in, HDA PMID:22923678
- AT1G60995: is active in, IBA | located in, HDA PMID:22923678; IDA PMID:31712757
- AT1G61550: located in, IDA PMID:37103588
- AT1G61770: located in, HDA PMID:16618929; HDA PMID:22923678
- AT1G61790: located in, HDA PMID:16618929; HDA PMID:22923678; IDA PMID:23493405; IDA PMID:26964640
- AT1G61850 (phospholipase A I-like protein): located in, IDA PMID:24433169
- AT1G65020: located in, HDA PMID:16618929; HDA PMID:22923678
- AT1G65270: located in, HDA PMID:16618929; HDA PMID:22923678
- AT1G65484: located in, IDA PMID:31001913; IEA
- AT1G65820: is active in, IBA | located in, HDA PMID:16618929; HDA PMID:22923678
- AT1G67360: located in, IDA PMID:27208780
- AT1G68650: located in, IDA PMID:32069796
- AT1G69460: is active in, IBA | located in, HDA PMID:16618929; HDA PMID:22923678
- AT1G70770: is active in, IBA | located in, HDA PMID:16618929; HDA PMID:22923678
- AT1G70990: located in, IDA PMID:32333782
- AT1G71360: located in, IDA PMID:25217773
- AT1G71780: located in, HDA PMID:16618929; HDA PMID:22923678
- AT1G72090: is active in, IBA | located in, HDA PMID:16618929; HDA PMID:22923678
- AT1G72290: located in, EXP PMID:26289422; IEA
- AT1G73200: is active in, IBA | located in, HDA PMID:22923678
- AT1G74440: is active in, IBA | located in, IDA PMID:37619867
- AT1G75000: located in, IDA PMID:30604175
- AT1G75140: located in, HDA PMID:16618929; HDA PMID:22923678
- AT1G75370: located in, IDA PMID:36716376
- AT1G75900: located in, IDA PMID:34621289
- AT1G76400: located in, HDA PMID:16618929; HDA PMID:22923678; IDA PMID:29385647; IEA
- AT1G77350: located in, HDA PMID:22923678
- AT1G78020: located in, EXP PMID:29406622; IEA
- AT1G78720: located in, HDA PMID:22923678
- AT1G80950: is active in, IBA | located in, HDA PMID:16618929; HDA PMID:22923678
- AT2G01410 (NHL domain-containing protein): located in, HDA PMID:22923678
- AT2G01720: located in, HDA PMID:16618929; HDA PMID:22923678; IDA PMID:29385647; IEA
- AT2G03510: located in, HDA PMID:16618929; HDA PMID:22923678; IEA
- AT2G16380: located in, IDA PMID:36716376
- AT2G16530: is active in, IBA | located in, HDA PMID:16618929; HDA PMID:22923678; IDA PMID:26628744
- AT2G16595: located in, HDA PMID:22923678
- AT2G16760: located in, HDA PMID:16618929; HDA PMID:22923678
- AT2G18193: located in, HDA PMID:22923678
- AT2G18340: located in, HDA PMID:25005920
- AT2G18680: located in, IDA PMID:21443605
- AT2G20450: located in, HDA PMID:16618929; HDA PMID:22923678
- AT2G21120: colocalizes with, IDA PMID:29184028 | located in, IDA PMID:29184028
- AT2G21160: is active in, IBA | located in, HDA PMID:16618929; HDA PMID:22923678
- AT2G22530: located in, HDA PMID:22923678
- AT2G23940: located in, HDA PMID:22923678
- AT2G24330: located in, IDA PMID:29797722; IDA PMID:30010972; IDA PMID:32616662
- AT2G24420: located in, HDA PMID:16618929; HDA PMID:22923678
- AT2G25310: located in, HDA PMID:22923678
- AT2G25790 (Leucine-rich receptor-like protein kinase family protein): located in, HDA PMID:22923678
- AT2G28315: located in, IDA PMID:25804536
- AT2G30050: located in, EXP PMID:21189294; IDA PMID:38139079; IEA
- AT2G30942: is active in, IBA | located in, IDA PMID:24214397
- AT2G32090: located in, HDA PMID:28887381
- AT2G32220: located in, HDA PMID:28887381
- AT2G32240: is active in, IBA | located in, HDA PMID:28887381; IDA PMID:30606781
- AT2G32280: colocalizes with, IDA PMID:29139551
- AT2G32340: located in, IDA PMID:36163196
- AT2G32450 (Calcium-binding tetratricopeptide family protein): located in, HDA PMID:28887381
- AT2G32520: located in, HDA PMID:28887381
- AT2G32730: located in, HDA PMID:28887381
- AT2G33220: located in, HDA PMID:28887381
- AT2G33255: located in, HDA PMID:28887381
- AT2G33370: located in, HDA PMID:28887381
- AT2G33410: located in, HDA PMID:28887381
- AT2G33630: located in, HDA PMID:16618929; HDA PMID:22923678
- AT2G33830: located in, HDA PMID:28887381
- AT2G33845 (Nucleic acid-binding, OB-fold-like protein): located in, HDA PMID:28887381
- AT2G34040: located in, HDA PMID:28887381
- AT2G34160: located in, HDA PMID:28887381
- AT2G34250: located in, HDA PMID:28887381
- AT2G34300: located in, HDA PMID:28887381
- AT2G34310: located in, HDA PMID:28887381
- AT2G34380: located in, IDA PMID:26362606
- AT2G34460: located in, HDA PMID:28887381
- AT2G34480: located in, HDA PMID:28887381
- AT2G34510: located in, HDA PMID:28887381
- AT2G34585: located in, HDA PMID:28887381
- AT2G34590: located in, HDA PMID:28887381
- AT2G35410 (RNA-binding (RRM/RBD/RNP motifs) family protein): located in, HDA PMID:28887381
- AT2G35490: located in, HDA PMID:28887381
- AT2G35605: located in, HDA PMID:28887381
- AT2G35830: located in, HDA PMID:28887381
- AT2G35840: located in, HDA PMID:28887381
- AT2G35880: located in, HDA PMID:28887381
- AT2G36130: located in, HDA PMID:28887381
- AT2G36145: located in, HDA PMID:28887381
- AT2G36160: located in, HDA PMID:28887381
- AT2G36170: located in, HDA PMID:28887381
- AT2G36290: located in, HDA PMID:16618929; HDA PMID:22923678
- AT2G36410: located in, HDA PMID:28887381
- AT2G36580: located in, HDA PMID:28887381
- AT2G37050: located in, HDA PMID:28887381
- AT2G37160: located in, HDA PMID:28887381
- AT2G37190: located in, HDA PMID:28887381
- AT2G37220: located in, HDA PMID:28887381
- AT2G37230: located in, HDA PMID:28887381
- AT2G37400: located in, HDA PMID:28887381
- AT2G37470: located in, HDA PMID:28887381
- AT2G37540: located in, HDA PMID:28887381; IDA PMID:39753959
- AT2G37600: located in, HDA PMID:28887381
- AT2G37660: located in, HDA PMID:28887381
- AT2G38000: located in, HDA PMID:28887381
- AT2G38840: located in, IDA PMID:40288906
- AT2G39400: located in, IDA PMID:26932457
- AT2G39410: located in, IDA PMID:26932457
- AT2G39420: located in, IDA PMID:26932457
- AT2G39630: located in, HDA PMID:16618929; HDA PMID:22923678
- AT2G39960: located in, HDA PMID:16618929; HDA PMID:22923678
- AT2G41160: located in, IDA PMID:29313416; IEA
- AT2G41610: colocalizes with, IDA PMID:29659701
- AT2G43420: located in, IDA PMID:29396477
- AT2G43850 (Integrin-linked protein kinase family): located in, IDA PMID:27208244
- AT2G46170: located in, HDA PMID:16618929; HDA PMID:22923678
- AT3G01340: located in, IDA PMID:38139079; IEA
- AT3G01380: located in, HDA PMID:16618929; HDA PMID:22923678
- AT3G02420: located in, HDA PMID:22923678; IEA
- AT3G02430: located in, IDA PMID:20712629
- AT3G02930: located in, HDA PMID:22923678
- AT3G03330: located in, HDA PMID:16618929; HDA PMID:22923678
- AT3G04210: colocalizes with, IDA PMID:28901644
- AT3G04830: located in, HDA PMID:22923678
- AT3G05230: located in, HDA PMID:16618929; HDA PMID:22923678
- AT3G06760 (Drought-responsive family protein): located in, IDA PMID:16786289
- AT3G07140: located in, HDA PMID:16618929; HDA PMID:22923678
- AT3G07180: located in, HDA PMID:16618929; HDA PMID:22923678
- AT3G08570: located in, IDA PMID:41296727
- AT3G11320: located in, IDA PMID:22430844
- AT3G11870: is active in, IBA | located in, IDA PMID:31799493
- AT3G13410: located in, HDA PMID:16618929; HDA PMID:22923678
- AT3G15710: located in, HDA PMID:16618929; HDA PMID:22923678
- AT3G17520: located in, HDA PMID:25005920
- AT3G18250: located in, IDA PMID:21443605
- AT3G19340: located in, HDA PMID:22923678
- AT3G20920: located in, IDA PMID:31355985
- AT3G22270: located in, IDA PMID:26956135
- AT3G22290: located in, HDA PMID:22923678
- AT3G22550: located in, IDA PMID:35385724
- AT3G22845: is active in, IBA | located in, HDA PMID:22923678
- AT3G23175: located in, HDA PMID:16618929; HDA PMID:22923678
- AT3G23180: located in, HDA PMID:22923678
- AT3G23190: located in, HDA PMID:16618929; HDA PMID:22923678
- AT3G27325: located in, HDA PMID:16618929; HDA PMID:22923678; IDA PMID:34618080
- AT3G28510 (P-loop containing nucleoside triphosphate hydrolases superfamily protein): located in, HDA PMID:22923678
- AT3G28580: located in, HDA PMID:16618929; HDA PMID:22923678
- AT3G28720: located in, HDA PMID:22923678
- AT3G44330: located in, HDA PMID:16618929; HDA PMID:22923678
- AT3G45040 (phosphatidate cytidylyltransferase family protein): located in, IDA PMID:25919390
- AT3G45880: located in, IDA PMID:25267112; IEA
- AT3G48410: located in, HDA PMID:22923678
- AT3G49210: located in, IDA PMID:30729606
- AT3G51050: located in, HDA PMID:22923678
- AT3G51440: located in, HDA PMID:16618929; HDA PMID:22923678
- AT3G51980 (ARM repeat superfamily protein): is active in, IBA | located in, HDA PMID:22923678
- AT3G52640: located in, HDA PMID:22923678
- AT3G53970: located in, IDA PMID:27109828
- AT3G55190: located in, IDA PMID:26932457
- AT3G56740: located in, IDA PMID:29313416; IEA
- AT3G56900: located in, HDA PMID:22923678
- AT3G57010: located in, HDA PMID:16618929; HDA PMID:22923678
- AT3G57020: located in, HDA PMID:16618929; HDA PMID:22923678
- AT3G57030: located in, HDA PMID:16618929; HDA PMID:22923678
- AT3G57220 (Glycosyl transferase family 4 protein): located in, TAS PMID:10517826; HDA PMID:16618929; HDA PMID:22923678
- AT3G57880: is active in, IBA | located in, HDA PMID:16618929; HDA PMID:22923678
- AT3G59500: located in, HDA PMID:16618929; IDA PMID:22430844
- AT3G62360: located in, HDA PMID:16618929; HDA PMID:22923678
- AT3G62580: located in, HDA PMID:22923678
- AT4G00090: located in, HDA PMID:22923678
- AT4G00170 (Plant VAMP (vesicle-associated membrane protein) family protein): located in, HDA PMID:22923678
- AT4G00300: located in, HDA PMID:22923678
- AT4G01040: located in, HDA PMID:22923678
- AT4G02690: colocalizes with, IDA PMID:29616060
- AT4G09580: located in, HDA PMID:16618929; HDA PMID:22923678
- AT4G10060: located in, IDA PMID:31819005
- AT4G10430: located in, IDA PMID:42048697
- AT4G10790: is active in, IBA | located in, IDA PMID:30087208
- AT4G11800 (Calcineurin-like metallo-phosphoesterase superfamily protein): located in, HDA PMID:16618929
- AT4G12090: located in, IDA PMID:42120613
- AT4G12490: located in, IDA PMID:26203923
- AT4G12510: located in, IDA PMID:26203923
- AT4G12520: located in, IDA PMID:26203923
- AT4G12530: located in, IDA PMID:26203923
- AT4G12590: located in, HDA PMID:16618929; HDA PMID:22923678
- AT4G12780: located in, EXP PMID:11701884; IEA
- AT4G14420: located in, HDA PMID:16618929; HDA PMID:22923678
- AT4G14730: colocalizes with, IDA PMID:29616060
- AT4G15545: located in, IDA PMID:30770459
- AT4G16180: located in, HDA PMID:22923678
- AT4G16660: located in, HDA PMID:22923678
- AT4G17085: located in, IDA PMID:35285523
- AT4G17420: located in, IDA PMID:31375683
- AT4G20080: colocalizes with, IDA PMID:29259105
- AT4G21060: located in, IDA PMID:23430255
- AT4G21310: colocalizes with, ISS
- AT4G21570: located in, HDA PMID:22923678
- AT4G22755: located in, IDA PMID:31341004
- AT4G24310: located in, IDA PMID:20712629
- AT4G24330: located in, HDA PMID:16618929; HDA PMID:22923678; IEA
- AT4G26020: located in, IDA PMID:16903353; IEA
- AT4G27090: located in, HDA PMID:16618929
- AT4G28570: located in, HDA PMID:16618929; HDA PMID:22923678
- AT4G29520: colocalizes with, IDA PMID:30287478 | located in, HDA PMID:16618929; HDA PMID:22923678
- AT4G29960: located in, IDA PMID:26371323
- AT4G30090: located in, HDA PMID:22923678
- AT4G30600: located in, HDA PMID:16618929; HDA PMID:22923678
- AT4G31080: located in, HDA PMID:22923678; IDA PMID:29797722; IDA PMID:30010972; IDA PMID:32616662
- AT4G31180: located in, IDA PMID:24776930; IEA
- AT4G31340: located in, HDA PMID:16618929; HDA PMID:22923678
- AT4G32130: located in, HDA PMID:16618929; HDA PMID:22923678
- AT4G32670: located in, IDA PMID:37427787
- AT4G34180 (Cyclase family protein): located in, HDA PMID:22923678
- AT4G35220: located in, HDA PMID:22923678
- AT4G36010: located in, IDA PMID:40076556
- AT4G36600: located in, HDA PMID:25005920
- AT5G00585: located in, RCA PMID:30715439
- AT5G02540: located in, IDA PMID:39753959
- AT5G03345: located in, HDA PMID:22923678
- AT5G05670: located in, HDA PMID:16618929; HDA PMID:22923678
- AT5G07340: located in, HDA PMID:16618929; HDA PMID:22923678; IDA PMID:36567484; IEA
- AT5G08580 (Calcium-binding EF hand family protein): is active in, IBA | located in, HDA PMID:22923678
- AT5G08760: located in, IDA PMID:31001913; IEA
- AT5G10780: located in, HDA PMID:22923678
- AT5G11340: located in, IDA PMID:32457093
- AT5G11460: located in, EXP PMID:29406622; IEA
- AT5G11560: located in, HDA PMID:16618929; HDA PMID:22923678
- AT5G11650: located in, IDA PMID:26932457
- AT5G12420: located in, IDA PMID:30729606
- AT5G12970: colocalizes with, IDA PMID:29259105
- AT5G14030: located in, HDA PMID:22923678; IEA
- AT5G14470: located in, IDA PMID:36464707
- AT5G14850: located in, IDA PMID:24963069
- AT5G14980: located in, IDA PMID:26932457
- AT5G15802 (chaperone): located in, IDA PMID:28572458
- AT5G16460: located in, IDA PMID:26362606; IDA PMID:29203558
- AT5G16550: located in, HDA PMID:22923678
- AT5G17610: located in, HDA PMID:22923678
- AT5G17850: located in, IDA PMID:29581277
- AT5G17980: colocalizes with, IDA PMID:29259105 | located in, HDA PMID:16618929; HDA PMID:22923678
- AT5G18900: located in, HDA PMID:22923678
- AT5G19130: located in, HDA PMID:16618929; HDA PMID:22923678
- AT5G19290: located in, IDA PMID:26932457
- AT5G19740: located in, IDA PMID:25673776; IEA
- AT5G20500: located in, HDA PMID:22923678
- AT5G20660: located in, HDA PMID:22923678
- AT5G22020: located in, HDA PMID:22923678
- AT5G22090: is active in, IBA | located in, IDA PMID:29618630
- AT5G22920: located in, EXP PMID:26508764; IEA
- AT5G23575: located in, HDA PMID:16618929; HDA PMID:22923678
- AT5G23820: located in, EXP PMID:23903439; IEA
- AT5G24810: located in, HDA PMID:16618929; HDA PMID:22923678
- AT5G27330: located in, HDA PMID:16618929; HDA PMID:22923678
- AT5G36920: located in, IDA PMID:25593351; IDA PMID:31001913; IEA
- AT5G36925: located in, IDA PMID:25593351; IEA
- AT5G42000 (ORMDL family protein): located in, IDA PMID:27506241; IDA PMID:27923879
- AT5G42570: located in, HDA PMID:16618929; HDA PMID:22923678; IEA
- AT5G43460 (HR-like lesion-inducing protein-like protein): located in, HDA PMID:16618929
- AT5G43710: is active in, IBA | located in, IDA PMID:24737672; IEA
- AT5G44150: located in, EXP PMID:31941670; IEA
- AT5G44565: located in, RCA PMID:30715439
- AT5G44567: located in, RCA PMID:30715439
- AT5G44568: located in, RCA PMID:30715439
- AT5G44570: located in, RCA PMID:30715439
- AT5G44572: located in, RCA PMID:30715439
- AT5G44574: located in, RCA PMID:30715439
- AT5G44575: located in, RCA PMID:30715439
- AT5G44578: located in, RCA PMID:30715439
- AT5G44580: located in, RCA PMID:30715439
- AT5G44582: located in, RCA PMID:30715439
- AT5G44585: located in, RCA PMID:30715439
- AT5G44920: located in, HDA PMID:16618929; HDA PMID:22923678
- AT5G46560: located in, HDA PMID:22923678
- AT5G47180: located in, HDA PMID:22923678
- AT5G47420: located in, HDA PMID:16618929; IDA PMID:31375683
- AT5G47480: located in, EXP PMID:24280388; IEA
- AT5G49945: located in, HDA PMID:16618929; HDA PMID:22923678; IEA
- AT5G52420: located in, HDA PMID:16618929; HDA PMID:22923678
- AT5G53730: located in, IDA PMID:23715470
- AT5G57345: located in, IDA PMID:27717369
- AT5G57655: located in, HDA PMID:16618929; HDA PMID:22923678
- AT5G58100: located in, HDA PMID:22923678
- AT5G58640: located in, HDA PMID:16618929; HDA PMID:22923678
- AT5G59960 (K-stimulated pyrophosphate-energized sodium pump protein): located in, HDA PMID:22923678
- AT5G62130: located in, IDA PMID:35222477
- AT5G62890: located in, HDA PMID:22923678
- AT5G62930: located in, IDA PMID:34621289
- AT5G65000: is active in, IBA | located in, IDA PMID:25535363
- ATCES1: located in, IDA PMID:18643979; HDA PMID:22923678; IDA PMID:25619405
- ATDAD1: located in, HDA PMID:16618929; HDA PMID:22923678
- ATERDJ2A: located in, HDA PMID:16618929; HDA PMID:22923678
- ATERDJ2B: located in, HDA PMID:16618929; HDA PMID:22923678
- ATERDJ3B: is active in, IBA | located in, HDA PMID:22923678
- ATHSP22.0: located in, IDA PMID:7870826; IEA
- ATI1: located in, IDA PMID:22253227
- ATI2: located in, IDA PMID:22253227
- ATL9: is active in, IDA PMID:21203445
- ATM1: located in, IDA PMID:18179725; IEA
- ATP3: located in, HDA PMID:28887381
- ATR1: located in, IDA PMID:9235908
- ATR2: located in, HDA PMID:16618929; HDA PMID:22923678; IDA PMID:9235908
- ATSAC1B: is active in, IBA | located in, IDA PMID:12713536
- ATSTE14B: is active in, IBA | located in, IDA PMID:18641086; IEA
- ATSTE24 (Peptidase family M48 family protein): located in, IDA PMID:12039957; HDA PMID:16618929; HDA PMID:22923678
- ATSYTF: located in, HDA PMID:22923678
- ATZW10 (centromere/kinetochore protein, putative (ZW10)): colocalizes with, IDA PMID:24118572
- AXR4: is active in, IBA | located in, HDA PMID:16618929; IDA PMID:16690816; HDA PMID:22923678
- AZI1 (azelaic acid induced 1): located in, IDA PMID:23602565; IDA PMID:26203923; IEA
- BAG4: located in, IPI with KAT1 PMID:31451552
- BAG7: is active in, IBA | located in, HDA PMID:16618929; IDA PMID:20231441; HDA PMID:22923678; IEA
- BAM6: located in, HDA PMID:28887381
- BAT1: located in, IDA PMID:23020607; IEA
- BGL2 (beta-1,3-glucanase 2): located in, EXP PMID:23656331; IEA
- BGLU18: located in, IDA PMID:16990135
- BGLU21 (Glycosyl hydrolase superfamily protein): located in, HDA PMID:22923678
- BGLU22: located in, HDA PMID:22923678
- BGLU25: located in, HDA PMID:22923678
- BG_PPAP: located in, IDA PMID:17270015
- BI1: located in, IDA PMID:11852101; HDA PMID:22923678
- BIP1: located in, HDA PMID:22923678
- BIP2: located in, HDA PMID:16618929; HDA PMID:22923678
- BR6OX2 (brassinosteroid-6-oxidase 2): located in, IDA PMID:27455172; IEA
- BTI1: located in, HDA PMID:22923678
- BTI2: located in, HDA PMID:22923678
- BTI3: located in, HDA PMID:22923678
- BZIP17: located in, IDA PMID:17662035
- BZIP28: located in, IDA PMID:18156219; IDA PMID:18849477
- C4H: located in, HDA PMID:16618929; HDA PMID:22923678; IDA PMID:23175744; TAS PMID:9085571
- CAC3: located in, HDA PMID:28887381
- CAT3: located in, IDA PMID:24709150
- CB5-B: located in, HDA PMID:22923678; HDA PMID:28887381
- CB5-D: located in, HDA PMID:16618929
- CB5-E: located in, HDA PMID:16618929; HDA PMID:22923678
- CB5LP: located in, IDA PMID:40929254
- CBR: located in, HDA PMID:16618929; HDA PMID:22923678
- CCP1 (P-loop containing nucleoside triphosphate hydrolases superfamily protein): located in, HDA PMID:28887381
- CDS1: located in, IDA PMID:23711240
- CDS2: located in, HDA PMID:22923678; IDA PMID:23711240
- CEP1: located in, IDA PMID:24605116; IEA
- CEP2 (Cysteine proteinases superfamily protein): located in, EXP PMID:24287716; IEA
- CER10: is active in, IBA | located in, HDA PMID:16618929; HDA PMID:22923678
- CER2: located in, IDA PMID:22930748; IEA
- CER4: is active in, IBA | located in, IDA PMID:16980563; IEA
- CER9: is active in, IDA PMID:37427787
- ChlAKR: located in, HDA PMID:28887381
- CHX16: located in, IDA PMID:21795714
- CHX20: is active in, IBA | located in, IDA PMID:21795714
- CHX23: is active in, IBA | located in, IDA PMID:21239645
- CKX2: located in, EXP PMID:14555694; IEA
- CKX3: located in, EXP PMID:14555694; IEA
- CNX1: located in, HDA PMID:16618929; HDA PMID:22923678; IDA PMID:26680228; IDA PMID:36567484; 1 more
- CNX2: located in, IDA PMID:26680228
- CPI1: is active in, IBA | located in, IDA PMID:18223643
- CPR5: located in, IDA PMID:27569911
- CPT: located in, IDA PMID:31370240
- cPT1: is active in, IBA | located in, IDA PMID:34778961
- cPT5: located in, IDA PMID:22883514
- CRT1a: located in, HDA PMID:16618929; HDA PMID:22923678; IEA
- CRT1b: located in, HDA PMID:16618929; HDA PMID:22923678; IEA
- CRT3 (calreticulin 3): located in, IDA PMID:19717464; HDA PMID:22923678; IEA
- CSLB03: located in, HDA PMID:28887381
- CSLD3: located in, IDA PMID:11156607
- CSLE1: located in, HDA PMID:16618929; HDA PMID:22923678
- CYP5 (cyclophilin 5): located in, EXP PMID:10189705; HDA PMID:16618929; IDA PMID:18203920; HDA PMID:22923678; 1 more
- CYP51G1: located in, HDA PMID:16618929; HDA PMID:22923678
- CYP702A5: located in, HDA PMID:22923678
- CYP704A2: located in, HDA PMID:16618929; HDA PMID:22923678
- CYP705A27: is active in, IBA | located in, HDA PMID:22923678
- CYP705A5: is active in, IBA | located in, HDA PMID:16618929; HDA PMID:22923678
- CYP705A8: is active in, IBA | located in, HDA PMID:22923678
- CYP706A6: located in, HDA PMID:22923678
- CYP708A2: located in, HDA PMID:16618929; HDA PMID:22923678
- CYP71A16: located in, HDA PMID:22923678
- CYP71B31: located in, IDA PMID:23175744
- CYP71B6: is active in, IBA | located in, HDA PMID:16618929; HDA PMID:22923678
- CYP72A7 (cytochrome P450, family 72, subfamily A, polypeptide 7): located in, HDA PMID:16618929; HDA PMID:22923678
- CYP76C6: located in, HDA PMID:22923678
- CYP78A5: located in, IDA PMID:18061566

GO term: endoplasmic reticulum
The irregular network of unit membranes, visible only by electron microscopy, that occurs in the cytoplasm of many eukaryotic cells. The membranes form a complex meshwork of tubular channels, which are often expanded into slitlike cavities called cisternae. The ER takes two forms, rough (or granular), with ribosomes adhering to the outer surface, and smooth (with no ribosomes attached).
Identifier: GO:0005783
Synonyms: ER
Parent terms: is a intracellular membrane-bounded organelle; part of cytoplasm; part of endomembrane system
Child terms with annotated genes: endoplasmic reticulum lumen (46); rough endoplasmic reticulum (18); plasmodesmatal desmotubule (5); plasmodesmatal endoplasmic reticulum (3); endoplasmic reticulum quality control compartment (2); endoplasmic reticulum exit site (19); perinuclear endoplasmic reticulum (2); endoplasmic reticulum subcompartment (665); endoplasmic reticulum protein-containing complex (82)
